MBD4 (methyl-CpG binding domain 4, DNA glycosylase)
Homo sapiens, ChEA3 tissue library, retina

Content: genes co-expressed with the factor in samples of this tissue

Co-expressed genes (300):
SUDS3, HNRNPA1L2, MPHOSPH10, MED4, CCT6A2P, ANKRD49, CCDC34, PPWD1, MRPS31, RAD21, HNRNPR, ING3, PPIEL, CCDC112, CBX3, ZSCAN9, PTMA, RP4-635E18.9, HNRNPK, TBP, ZNF251, CYP2R1, U2SURP, RBM8A, SF3B1,
MRPS31P4, BUD13, RSRC2, TMEM218, FUBP1, VPS45, HNRNPDL, PRP4K, SUPT20H, CDKN2AIP, ANAPC4, LRRCC1, EXOSC8, DDX20, TTF1, GPHRB, RFXAP, MTERF2, EED, RBPJ, POLR2B, ZFP62, CWC22, CNOT8, MTERF3,
LARP7, SRSF3, KCTD3, MAP3K7, WDR48, SET, MEAF6, UHRF2, HMGN2, LSM6, SPIN1, DCP1A, PRKAB2, HMGB1, RPL22, EXOC1, TCERG1, SRSF7, CGGBP1, DHX15, CCDC14, USPL1, DYNC1I2, ZC3H11A, ARGLU1,
IQCB1, RBM17, ANKRA2, CCDC174, INTS8, DMTF1, PBRM1, YTHDC1, TIPRL, PRPF39, NSD3, HNRNPH1, WDCP, PNISR, SNAPC3, C2orf68, SIRT1, ZBTB39, ZNF311, CLK2, C9orf72, PRPF38B, CEP57, DHX9, ZRANB2,
SMARCAD1, PARP2, CNOT6, TTC14, SMC3, NFYB, ZNF202, ZNF300, YAE1, FNBP4, EZH2, RFC4, PCGF3, ACYP1, EXOSC9, TRIM45, NKAPD1, SLC25A36, TAF11, ZBTB26, CCT6A3P, TRA2A, BTAF1, TARDBP, CDK19,
NEK3, ZNF22, HDAC2, TSTD2, PCDHB15, RP4-777O23.3, MSL2, UNC119B, EIF3EP1, LYSMD1, DCLRE1A, WDR19, PURG, CLDND1, VCPKMT, MAT2A, KMT5B, TRIM24, CCNT2, MSH5-SAPCD1, MLLT10, TSN, KDM1A, EIF4A2, CLK1,
SRSF10, RP9, RPL7, SUPT7L, AGER, TRIT1, XRCC5, DCAF12, NAP1L4, UBE2V2, MAPK8, REV1, EPM2AIP1, ZSCAN26, SMARCA5, CCDC82, KANSL2, OGA, SRSF11, KHDRBS1, INTS12, NAA16, ZNF354A, DDX46, MTF2,
TIAL1, HNRNPH3, CPAP, KIAA0408, FAM76B, PGBD1, STMN1, NCBP2, ORMDL1, AGAP6, NT5C3A, TRMT13, LMNB1, SESTD1, AASDHPPT, DYNLT2, C2CD5, NUP54, SLF1, AADAT, CDC7, CCNA1, UPF3A, GOPC, RBM22,
MARCKS, STX18, RP11-168A11.4, EPC2, NSUN6, CDC23, TRMT10A, LSM11, RPL6, ZNF84, DCUN1D4, RBM6, SFPQ, CREBZF, UBA5, THUMPD2, DUSP12, ZBED5, AGAP4, AC024937.6, ZDHHC17, SHLD3, ZFP37, ZC2HC1A, ZSCAN16,
RPS4XP16, TSC1, MAGOH, UBE2D1, SRSF5, HSF2, BCLAF1, PMS1, KLHL23, KLRA1P, SVBP, ARL14EP, DNM1L, MED23, RP4-756H11.5, FNBP1L, AHSA2P, MACROH2A1, CCAR1, SLC25A27, CEP290, CYP2C8, CELF1, DDX39B, CXXC4,
HNRNPA1, RP11-529F4.1, EIF4G2, TIA1, ZNF3, LRRC40, NFIL3, C11orf58, HNRNPA3, TADA1, CIRSR, C8orf44, RBM4B, TDP2, HNRNPA0, PAN3, ZNF143, WDR75, NUCKS1, LUC7L2, ZNG1B, BEND7, NBPF12, SASS6, CPSF7,
COMMD3, RPS24, VASH2, CSRNP2, DDX59, ZNF512, GTF2IP4, SOX2, ZFP69, H3-3A, HNRNPU, ARHGAP21, ZNF691, ZCCHC10, DCTN4, SREK1, METTL3, XPA, CRACD, MEX3A, TOP2B, ANKZF1, CEP15, MED30, CWC27
